Gene list: rap1gap2
Organism: Homo sapiens
Source: Harmonizome dataset GeneRIF Biological Term Annotations
Set type: biological term
Association: gene-biological term associations from literature-supported statements describing functions of genes
Measurement: association by literature curation
RAP1 GTPase activating protein 2. This gene encodes a GTPase-activating protein that activates the small guanine-nucleotide-binding protein Rap1 in platelets. The protein interacts with synaptotagmin-like protein 1 and Rab27 and regulates secretion of dense granules from platelets at sites of endothelial damage. Multiple transcript variants encoding different isoforms have been found for this gene. [provided by RefSeq, Sep 2009] (NCBI Entrez Gene Database, 23108)

Genes (2):
- RAP1GAP2 (RAP1 GTPase activating protein 2)
- SYTL1 (synaptotagmin like 1)
